Duane retraction syndrome 2
Homo sapiens, GenCC gene-disease validity submissions

Identifier: MONDO:0011444

Genes (1):
- CHN1 (chimerin 1): definitive (autosomal dominant, ClinGen) PMID:18653847 PMID:21555619; limited (autosomal dominant, Labcorp Genetics (formerly Invitae)) PMID:18653847 PMID:21555619; strong (autosomal dominant, G2P) PMID:18653847 PMID:21555619
